microRNA set: response to actinomycin D (GO:0072716)
Species: Homo sapiens
Database: miEAA, GO Annotations indirect mature

microRNAs (67):
- hsa-let-7a-2-3p
- hsa-let-7g-3p
- hsa-miR-106a-3p
- hsa-miR-106b-5p
- hsa-miR-122-5p
- hsa-miR-124-3p
- hsa-miR-1255a
- hsa-miR-1255b-5p
- hsa-miR-1273h-5p
- hsa-miR-128-3p
- hsa-miR-142-3p
- hsa-miR-143-3p
- hsa-miR-143-5p
- hsa-miR-185-5p
- hsa-miR-1910-3p
- hsa-miR-2114-3p
- hsa-miR-215-3p
- hsa-miR-216a-3p
- hsa-miR-2467-3p
- hsa-miR-30b-3p
- hsa-miR-3135b
- hsa-miR-3177-5p
- hsa-miR-3192-5p
- hsa-miR-3197
- hsa-miR-3614-5p
- hsa-miR-3652
- hsa-miR-3664-5p
- hsa-miR-3681-3p
- hsa-miR-3689a-3p
- hsa-miR-3689b-3p
- hsa-miR-3689c
- hsa-miR-377-5p
- hsa-miR-4257
- hsa-miR-4280
- hsa-miR-4306
- hsa-miR-4430
- hsa-miR-4639-3p
- hsa-miR-4642
- hsa-miR-4684-3p
- hsa-miR-4719
- hsa-miR-4756-3p
- hsa-miR-4770
- hsa-miR-4797-5p
- hsa-miR-500b-3p
- hsa-miR-504-3p
- hsa-miR-511-5p
- hsa-miR-548an
- hsa-miR-5582-5p
- hsa-miR-562
- hsa-miR-5693
- hsa-miR-5698
- hsa-miR-6086
- hsa-miR-6088
- hsa-miR-6499-3p
- hsa-miR-6500-3p
- hsa-miR-6511a-5p
- hsa-miR-6736-3p
- hsa-miR-6765-5p
- hsa-miR-6773-3p
- hsa-miR-6779-5p
- hsa-miR-6780a-5p
- hsa-miR-6787-3p
- hsa-miR-6794-3p
- hsa-miR-6823-3p
- hsa-miR-6830-3p
- hsa-miR-6879-3p
- hsa-miR-7851-3p
